Organism: Drosophila melanogaster
Source: Alliance of Genome Resources disease annotations
Evidence codes: IEA electronic annotation

Associated genes (1):
- RpL35 (Ribosomal protein L35): implicated via orthology, IEA based on RPL35 (Hsa)

Disease: Diamond-Blackfan anemia 19
A Diamond-Blackfan anemia that has material basis in heterozygous mutation in the RPL35 gene on chromosome 9q33.3.
Identifier: DOID:0111886
Synonyms: DBA19; RPL35-RELATED CONDITION; RPL35-related Diamond-Blackfan anemia
Parent terms: is a autosomal dominant disease; is a Diamond-Blackfan anemia
